Organism: Homo sapiens
Source: Harmonizome dataset Pathway Commons Protein-Protein Interactions
Set type: interacting protein
Association: protein-protein associations from low-throughput or high-throughput protein-protein interaction data
Measurement: association by data aggregation

Genes (36):
TXNDC2 CLU PTPN5 SACK1C CP TTR FAM169A QDPR C1QA RRP1B CNMD SMPDL3A SPEF2 HNF4A DNTT C1QC TNS3 MOCOS SAFB2 KRT16 APOA1 HBA2 SETX APOC1 FGA
PDE4B KRT9 ERVK-10 APOC3 MACF1 NLRP1 IGKC FN1 ROBO3 KRT1 SERTAD3

Gene list: ABCA6
ATP-binding cassette, sub-family A (ABC1), member 6. The membrane-associated protein encoded by this gene is a member of the superfamily of ATP-binding cassette (ABC) transporters. ABC proteins transport various molecules across extra- and intracellular membranes. ABC genes are divided into seven distinct subfamilies (ABC1, MDR/TAP, MRP, ALD, OABP, GCN20, and White). This encoded protein is a member of the ABC1 subfamily. Members of the ABC1 subfamily comprise the only major ABC subfamily found exclusively in multicellular eukaryotes. This gene is clustered among 4 other ABC1 family members on 17q24 and may play a role in macrophage lipid homeostasis. [provided by RefSeq, Jul 2008] (NCBI Entrez Gene Database, 23460)
Link: http://www.ncbi.nlm.nih.gov/gene/23460
